Organism: Homo sapiens
Source: KEA3, KinomeScan library
Content: kinases bound by a drug in KINOMEscan assays

Kinases bound (234):
AAK1, ABL1, ABL2, ACVR1B, ALK, AMPK, ANKK1, AURKA, AURKB, AURKC, AXL, BLK, BMP2K, BMPR1B, BMX, BRAF, BTK, CAMK1, CAMK1D, CAMK1G, CAMK2A, CAMK2B, CDK17, CDK2, CDK7,
CDKL2, CHEK1, CHUK, CIT, CLK1, CLK2, CLK3, CLK4, COQ8A, COQ8B, CSF1R, CSK, CSNK2A1, CSNK2A2, DAPK1, DAPK2, DAPK3, DCLK1, DCLK2, DCLK3, DDR1, DDR2, DMPK, DYRK1B, EGFR,
EIF2AK2, EIF2AK4, EPHA1, EPHA2, EPHA3, EPHA4, EPHA5, EPHA6, EPHA7, EPHA8, EPHB1, EPHB4, ERBB4, ERK3, FER, FES, FGFR1, FGFR2, FGFR3, FGFR4, FGR, FLT3, FLT4, FRK, FYN,
GAK, GSK3A, HCK, HIPK1, IGF1R, IKBKB, IKBKE, INSR, INSRR, IRAK3, ITK, JAK1, JAK2, JAK3, KCC2D, KGP2, KIT, KPCD, KPCD3, KPCE, KPCT, LATS1, LATS2, LCK, LIMK1,
LIMK2, LTK, LYN, M4K1, M4K3, MAP3K10, MAP3K11, MAP3K20, MAP3K3, MAP3K4, MAP3K7, MAP3K9, MAP4K2, MAPK10, MAPK15, MAPK8, MARK1, MARK2, MARK3, MARK4, MELK, MERTK, MET, MINK1, MK09,
MK12, MK13, MKNK1, MKNK2, MLCK, MP2K1, MP2K2, MP2K3, MP2K4, MP2K6, MST1R, MUSK, MYLK2, MYLK4, NEK1, NEK2, NEK5, NEK6, NEK7, NEK9, NTRK1, NTRK2, NTRK3, NUAK1, NUAK2,
PAK1, PAK2, PAK3, PAK4, PAK5, PAK6, PDPK1, PGFRA, PGFRB, PHKG1, PHKG2, PIK3CD, PIP4K2B, PIP5K1A, PKAC, PKN1, PKN2, PLK1, PLK3, PLK4, PTK2, PTK2B, PTK6, RAF1, RET,
RIOK1, RIOK2, RIOK3, RIPK2, RIPK4, ROCK2, ROS1, RPS6KA1, RPS6KA2, RPS6KA4, RPS6KA5, RPS6KA6, SBK3, SIK1, SIK2, SLK, SRC, SRMS, SRPK1, SRPK2, SRPK3, STK10, STK16, STK17A, STK17B,
STK25, STK3, STK32B, STK33, STK35, STK36, SYK, TAOK1, TEC, TEK, TESK1, TGFBR1, TGFBR2, TIE1, TLK1, TLK2, TNIK, TNK1, TNK2, TNNI3K, TSSK1B, TTK, TXK, TYK2, TYRO3,
ULK1, ULK2, ULK3, VGFR1, VGFR2, WEE1, WEE2, YES1, ZAP70

Set: R406
